Organism: Homo sapiens
Source: Harmonizome dataset GO Biological Process Annotations 2025
Set type: biological process
Association: gene-biological process associations from curated gene annotations
Measurement: association by literature curation

Genes (14):
- SLC13A2 (solute carrier family 13 member 2)
- SLC25A13 (solute carrier family 25 member 13)
- SLC25A22 (solute carrier family 25 member 22)
- SLC1A6 (solute carrier family 1 member 6)
- LRRC8E (leucine rich repeat containing 8 VRAC subunit E)
- SLC25A18 (solute carrier family 25 member 18)
- LRRC8D (leucine rich repeat containing 8 VRAC subunit D)
- LRRC8C (leucine rich repeat containing 8 VRAC subunit C)
- UCP2 (uncoupling protein 2)
- LRRC8B (leucine rich repeat containing 8 VRAC subunit B)
- SLC13A5 (solute carrier family 13 member 5)
- SLC25A12 (solute carrier family 25 member 12)
- LRRC8A (leucine rich repeat containing 8 VRAC subunit A)
- SLC25A10 (solute carrier family 25 member 10)

Gene list: C4-dicarboxylate transport
The directed movement of a C4-dicarboxylate into, out of or within a cell, or between cells, by means of some agent such as a transporter or pore. A C4-dicarboxylate is the anion of a dicarboxylic acid that contains four carbon atoms. (Gene Ontology, GO_0015740)
Link: http://amigo.geneontology.org/amigo/term/GO:0015740
